Arthrobacter globiformis: curated Gene Ontology annotations
Source: UniProt-GOA
Evidence codes: EXP inferred from experiment; IDA direct assay; ISS sequence or structural similarity

carbohydrate metabolic process (biological process, GO:0005975)
- DAE (Ketose 3-epimerase): involved in, IDA PMID:30279320

4-hydroxybenzoyl-CoA thioesterase activity (molecular function, GO:0018739)
- fcbC (4-hydroxybenzoyl-CoA thioesterase): enables, ISS

diamine oxidase activity (molecular function, GO:0052597)
- Q59118 (Histamine oxidase): enables, IDA PMID:16846222

histamine oxidase activity (molecular function, GO:0052598)
- Q59118: enables, ISS

manganese ion binding (molecular function, GO:0030145)
- DAE: enables, IDA PMID:30279320

primary methylamine oxidase activity (molecular function, GO:0008131)
- Q59118: enables, ISS
- P46881 (Phenylethylamine oxidase): enables, EXP PMID:8147851

racemase and epimerase activity, acting on carbohydrates and derivatives (molecular function, GO:0016857)
- DAE: enables, IDA PMID:30279320
